Ornithodoros moubata: curated Gene Ontology annotations
Source: UniProt-GOA
Evidence codes: EXP inferred from experiment; IDA direct assay

lysozyme activity (molecular function, GO:0003796)
- Q95V68 (lysozyme): enables, IDA PMID:10560138

extracellular region (cellular component, GO:0005576)
- P36235 (Disagregin): located in, EXP PMID:8120028
- Q6QD55 (Cystatin-2): located in, EXP PMID:20545626
- Q5YD59 (Complement inhibitor): located in, EXP PMID:15699138
